Organism: Rattus norvegicus
Source: Rat Genome Database Pathway Ontology annotations
Evidence codes: ISO sequence orthology

Genes annotated directly (3):
- Flt1 (Fms related receptor tyrosine kinase 1): ISO from SMPDB
- Kdr (kinase insert domain receptor): ISO from SMPDB
- Vegfa (vascular endothelial growth factor A): ISO from SMPDB

Pathway: bevacizumab pharmacodynamics pathway
The pathway of bevacizumab-target interaction and of the biochemical or physiological responses to drug. The drug is an inhibitor of VEGF and is used in the treatment of several types of cancers such as for instance renal cell carcinoma. VEGF is a target of hypoxia inducible factor pathway, which is constitutively active in the condition.  Genetic variations can result in changes in drug availability and can cause differences in the response of the organism to the drug.
Identifier: PW:0001122
Parent terms: is a bevacizumab drug pathway
